Relations of Homo sapiens VNN1 in curated interaction databases, through Pathway Commons

VNN1 interacts with COX18 (BioGRID) [PMID 33961781]; DHFR2 (BioGRID) [PMID 33961781]; PCOLCE2 (BioGRID) [PMID 33961781]; RAD23A (BioGRID) [PMID 19292762]; SEMA3C (BioGRID) [PMID 33961781]; SMAD7 (BioGRID) [PMID 33961781]; TMEM205 (BioGRID) [PMID 33961781]; VNN3P (BioGRID) [PMID 33961781]; XRCC1 (BioGRID) [PMID 33961781].